Organism: Homo sapiens
Source: Harmonizome dataset PFOCR Pathway Figure Associations 2024
Set type: pathway
Association: protein-pathway associations extracted from figures in published literature
Measurement: association by literature curation

Genes (13):
NGF, ITGB8, FGF11, MTOR, PTEN, ITGA8, BAD, MDM2, COL2A1, GRB2, RELN, FGF9, PDGFRA

Gene list: PMC10239578__F4
Differential molecular pathway expression according to chemotherapeutic response in ovarian clear cell carcinoma (Pathway Figure Optical Character Recognition, )
Study: PMC10239578
Link: https://pfocr.wikipathways.org/figures/PMC10239578__F4.html
